Organism: Pseudomonas aeruginosa PAO1
Source: Gene Ontology annotations
Aspect: biological process
Evidence codes: IBA biological aspect of ancestor; IEA electronic annotation

Genes annotated directly: involved in, IEA (4):
dinB, gyrA, gyrB, polA

Genes annotated directly: involved in, IBA (5):
- holA (DNA polymerase III subunit delta)
- PA2613 (recombination factor protein RarA)
- recD (exodeoxyribonuclease V subunit alpha)
- dnaX (DNA polymerase III subunits gamma/tau)
- holB (DNA polymerase III subunit delta')

Further genes annotated to more specific terms (11):
dnaA dnaB dnaG dnaN dnaQ hupB PA2138 polB priA rnhB rnt

GO term: DNA-templated DNA replication
A DNA replication process that uses parental DNA as a template for the DNA-dependent DNA polymerases that synthesize the new strands.
Identifier: GO:0006261
Synonyms: DNA-dependent DNA replication
Parent terms: is a DNA replication
Child terms with annotated genes: DNA replication, synthesis of primer (3); DNA replication initiation (4); DNA strand elongation involved in DNA replication (1); DNA-templated DNA replication maintenance of fidelity (4)
